GO term: fatty acid transmembrane transporter activity
Species: Danio rerio
Database: Gene Ontology annotations
Description: Enables the transfer of fatty acids from one side of a membrane to the other. Fatty acids are aliphatic monocarboxylic acids liberated from naturally occurring fats and oils by hydrolysis.
Identifier: GO:0015245
Synonyms: fatty acyl transporter activity
Parent terms: is a monocarboxylic acid transmembrane transporter activity; is a lipid transmembrane transporter activity
Child terms with annotated genes: long-chain fatty acid transmembrane transporter activity (3)
Aspect: molecular function
Evidence codes: IBA biological aspect of ancestor

Genes annotated directly (2):
- mfsd2aa (MFSD2 lysolipid transporter A, lysophospholipid a): enables, IBA
- mfsd2ab (MFSD2 lysolipid transporter A, lysophospholipid b): enables, IBA

Further genes annotated to more specific terms (3):
abcd1, abcd4, ucp2
